Transcription factor: DLX4 (distal-less homeobox 4)
Species: Homo sapiens
Database: ChEA3, GTEx co-expression library
Content: the 300 genes whose expression follows the factor's most closely across GTEx samples

Co-expressed genes (300):
DLX3, HOXC13, KRT73, SP6, PSORS1C2, DNASE1L2, FOXN1, NEU2, KRT75, KRT28, KRT32, KRT36, IL38, VSIG8, S100A3, PRR9, KRT27, HOXC13-AS, LY6G6D, KRT80, EFNA3, BPIFC, TFAP2A, KRT82, PLA2G2F,
KLC3, LINC00640, KRT39, DAPL1, PERP, PKP1, KRT25, TUFT1, KRT35, KCNK7, SERPINB5, TINCR, DMKN, CALHM4, GPRC5D, TMEM45A, RNF39, NECTIN4, BICD2, DSG4, DSC3, FAM110A, DSP, KRT33B, EDDM13,
ZNF750, CTNNBIP1, HS3ST6, LGALS7, SACK1G, TRIM29, RDH12, NIPAL4, SBSN, KRTAP11-1, GSDMA, TGM5, JUP, ABCA12, KRT33A, TMPRSS13, LIPM, LY6G6C, GJB3, SDR9C7, NKPD1, SACK1C, PPP1R13L, COL17A1, DEGS1,
KRT34, KLK7, KLK5, KRT14, ADGRF2P, KRT26, DSG1, KRT71, IFFO2, TYR, KRT10, THEM5, HR, TGM6, CAPNS2, SDR42E1, CPA4, POU2F3, EFNA4, DSC1, TP63, KRTDAP, ACER1, KRTAP1-1, SLC39A2,
BNIPL, LYPD5, GJB4, ADGRF4, ALOXE3, SERPINA12, KRT31, KRT1, LRRC15, CDSN, KRT81, ALOX12B, MT4, TLCD3A, KRT74, TET3, MLANA, POF1B, RNF227, PARD6G, KRTAP3-3, LYG2, CASP14, SACK1B, KRTAP2-2,
GATA3, ETV3, WFDC5, KRT86, IRF6, CLDN1, XKRX, CWH43, PLA2G4E, BLMH, CARD14, KRT83, SPPL3, FGF22, PLA2G4F, TFAP2C, SERPINB7, EPHB3, LINC00504, CLEC2A, FABP9, KRTAP1-3, KRT23, LGALSL, PKP3,
ANKRD35, DLX5, KRTAP2-1, KRT85, EXPH5, KRTAP1-4, ARSH, AADACL2, GAN, CYP4F22, TRPM1, SDC1, ARHGEF19, ATP6V1C2, KLF4, KRT87P, ACTBL2, ASPRV1, HOPX, CERS3, KRTAP2-3, RAPGEFL1, EPHX3, PSAPL1, CALML5,
LINC02247, IL36RN, CAMSAP3, KRT73-AS1, TNS4, LYPD6B, KPLCE, KRTAP2-4, LORICRIN, CASZ1, KPRP, TCHH, LIPK, IL20RB, GPR87, GJB5, UNC93A, PNLIPRP3, KRTAP3-2, IL20RA, RPS6KB2, TREX2, CDHR1, PLA2G4E-AS1, REEP4,
SPTLC3, KRT72, KRTAP17-1, DEGS2, NXPH4, IGFL2, VANGL2, SERPINB8, HEPHL1, KRTAP26-1, ZNF385A, IGFL3, OTOP1, FLG, IL17RE, SLC46A2, KRTAP4-11, KRTAP19-1, CENPP, KRTAP9-3, ALDH3B2, RORA, PGLYRP3, RAB38, LCE2B,
SPTSSB, KRTAP10-10, PGLYRP4, RARG, KRTAP10-6, KRTAP4-2, KRTAP4-4, C6orf15, ELOVL4, PNPLA1, ASCL4, KLRF2, IL36R, STK24, WNT3, KRTAP4-8, SDR16C5, KRTAP9-8, KRT77, AHNAK2, LAMB4, LINC01805, IRX4, KRTAP4-3, KRTAP10-9,
ACVR1B, ABHD12B, IL36B, RASSF10, IL37, ARHGEF5, KRTAP4-9, KRTAP12-1, KRTAP3-1, HELT, METRNL, KRTAP4-5, KRTAP10-5, RDH13, LAD1, KRTAP9-4, TNFRSF19, KRTAP8-1, TMEM254, GRHL1, LCE1C, KRTAP1-5, SYT8, LCE1A, RAB40C,
KRTAP12-2, KRTAP10-2, ATP7A, VAV3, SLC10A6, CDC42BPG, GRHL2, LYPD3, CST6, TRPV3, PLA2G2E, ACVR2A, MLIP-IT1, KRTAP10-3, MYCL, FLG2, TRIM35, KRTAP4-7, CCL27, GLTP, KRTAP10-12, GAL3ST4, EFNA5, C3orf52, LRP4-AS1
